# abnormal oxygen consumption

Organism: Mus musculus
Source: Mouse Genome Informatics, Mammalian Phenotype annotations of single-gene genotypes

deviation from the normal rate at which oxygen enters the blood from alveolar gas; this is equal in the steady state to the consumption of oxygen by tissue metabolism throughout the body

Genes whose perturbation gives this phenotype (10):
- Fto (FTO alpha-ketoglutarate dependent dioxygenase): Fto<tm1.3Pzg>/Fto<tm1.3Pzg> PMID:21103374; Fto<tm1.2Pzg>/Fto<tm1.2Pzg> PMID:21103374
- Il6 (interleukin 6): Il6<tm1Kopf>/Il6<tm1Kopf> PMID:14988384
- Ucp1 (uncoupling protein 1 (mitochondrial, proton carrier)): Ucp1<tm1Kz>/Ucp1<tm1Kz> PMID:9139827
- Lep (leptin): Lep<ob>/Lep<ob> PMID:7800681
- Letmd1 (LETM1 domain containing 1): Letmd1<em1Mbp>/Letmd1<em1Mbp> PMID:34910916
- Ampd3 (adenosine monophosphate deaminase 3): Ampd3<tm2a(KOMP)Wtsi>/Ampd3<tm2a(KOMP)Wtsi> PMID:24066180
- Lepr (leptin receptor): Lepr<db>/Lepr<db> PMID:19015522; Lepr<tm1Yli>/Lepr<tm1Yli> PMID:19015522; Lepr<tm2Yli>/Lepr<tm2Yli> PMID:19015522; 4 more
- Mc4r (melanocortin 4 receptor): Mc4r<tm1Lowl>/Mc4r<tm1Lowl> PMID:16269339
- Ffar3 (free fatty acid receptor 3): Ffar3<tm1Gzt>/Ffar3<tm1Gzt> PMID:21518883
- Nos1 (nitric oxide synthase 1, neuronal): Nos1<tm1Plh>/Nos1<tm1Plh> PMID:9679181

Further genes annotated to more specific terms (172):
Sirt1, Impact, Akap9, Mgll, Clstn3, Cldn2, Il18, Gpr50, Slc13a5, Cbl, Cep19, Whrn, C1ql4, Fcor, Adgra1, Ccdc7a, Slc38a10, Etfbkmt, Plin1, Brs3, Sirt3, Cideb, Mir378a, Eprs1, Apln,
Dgat1, Nr2c2, Tnks, Acot11, Hbb-b1, Foxa3, Cspg4, Fabp3, Gt(ROSA)26Sor, Tlr4, Klf3, Rps6kb1, Zeb1, Adcy3, Cidec, Nr1d1, Pmch, Tbc1d4, Gyg1, Mir485, Hif1an, Egln2, Ces1g, Pon3, Plaat3,
Rad18, Immt, Mark4, Cyp4x1, Pomc, Hba-a1, Fgf21, Sln, Actb, Ctf1, Mpc2, Slurp1, Plin5, Epm2a, Npy1r, Cisd2, Neu2, Epo, Hrh3, Lclat1, Kdm3a, Rpl13a, Cav1, Foxo6, Ppargc1b,
Helz2, Scd1, Adam29, Pnpla2, Ccdc92, Slurp2, Trhr, Vgf, Npbwr1, Arv1, Leap2, Ceacam2, Mrps34, Pnrc2, Ccdc80, Crebbp, Sqstm1, Pask, G0s2, Serpina3c, Mldhr, Rbl1, Arhgef11, Sertad2, Maf1,
Ncor2, Ins2, C2cd5, Ffar4, Pnpla7, Angptl6, Acacb, Agpat2, Snord116, Ncoa3, Bscl2, Cnot3, Adck2, Chd7, Ccar2, Akt1, Lncenc1, Acad8, Plin3, Ces1d, Synm, Eif4ebp1, Pitrm1, C1qtnf2, Wfs1,
Slc27a5, Oma1, Ifitm1, Mogat2, Gpat3, Ndufa1, Lipe, Lnpep, Serpine1, Ppp1r3g, Adamts7, Lgals12, Zfp217, Gcgr, Adipoq, Kcnj11, Ppargc1a, Xaf1, Cdk5rap1, Cnot6l, Nsun2, Timp3, Arrdc3, Prdx5, Ccny,
Crtc3, Opn3, Slc25a25, Hilpda, Mpzl3, Gm26330, Alkal2, Acot13, Nmu, Cox7a2l, Fmo5, Ncor1, Ostn, Letm1, Gnas, Abhd6, Gpd2, Abcg1, Dok1, Sik3, Samd4, Hoxa11os

Identifier: MP:0005288
Parent terms: is a abnormal gas homeostasis
Child terms with annotated genes: increased oxygen consumption (120); decreased oxygen consumption (66)
